Organism: Homo sapiens
Source: Harmonizome dataset CTD Gene-Disease Associations
Set type: disease
Association: gene-disease associations by manual literature curation
Measurement: association by literature curation

Genes (49):
- NPHS1 (NPHS1 adhesion molecule, nephrin)
- TNF (tumor necrosis factor)
- IL4 (interleukin 4)
- HSPA8 (heat shock protein family A (Hsp70) member 8)
- IL10 (interleukin 10)
- IL6 (interleukin 6)
- VEGFA (vascular endothelial growth factor A)
- NOS2 (nitric oxide synthase 2)
- CASP3 (caspase 3)
- REN (renin)
- IL1B (interleukin 1 beta)
- FAS (Fas cell surface death receptor)
- EDN1 (endothelin 1)
- NPPB (natriuretic peptide B)
- BAX (BCL2 associated X, apoptosis regulator)
- SLC22A7 (solute carrier family 22 member 7)
- PTGS2 (prostaglandin-endoperoxide synthase 2)
- ABCB1 (ATP binding cassette subfamily B member 1)
- NFE2L2 (NFE2 like bZIP transcription factor 2)
- ALB (albumin)
- FASLG (Fas ligand)
- HMOX1 (heme oxygenase 1)
- MPO (myeloperoxidase)
- CAT (catalase)
- IGF1 (insulin like growth factor 1)
- DDIT3 (DNA damage inducible transcript 3)
- IFNG (interferon gamma)
- BCL2 (BCL2 apoptosis regulator)
- CCL2 (C-C motif chemokine ligand 2)
- C3 (complement C3)
- CDKN1B (cyclin dependent kinase inhibitor 1B)
- EIF1AX (eukaryotic translation initiation factor 1A X-linked)
- TGFB1 (transforming growth factor beta 1)
- TP53 (tumor protein p53)
- SERPINE1 (serpin family E member 1)
- IL5 (interleukin 5)
- EPAS1 (endothelial PAS domain protein 1)
- NPPA (natriuretic peptide A)
- SOD2 (superoxide dismutase 2)
- LGALS1 (galectin 1)
- HSPA1A (heat shock protein family A (Hsp70) member 1A)
- SLC22A8 (solute carrier family 22 member 8)
- MUCL1 (mucin like 1)
- TXNRD1 (thioredoxin reductase 1)
- CDKN1A (cyclin dependent kinase inhibitor 1A)
- FOS (Fos proto-oncogene, AP-1 transcription factor subunit)
- GSTP1 (glutathione S-transferase pi 1)
- ICAM1 (intercellular adhesion molecule 1)
- DNAJB6 (DnaJ heat shock protein family (Hsp40) member B6)

Set: Nephrosis, Lipoid
Link: http://ctdbase.org/detail.go?type=disease&acc=MESH:D009402
